Organism: Homo sapiens
Source: Enrichr library PFOCR Pathways 2023
Set type: genes read from a pathway figure of a published paper
Resource: https://pfocr.wikipathways.org/

Genes (9):
- PREB (prolactin regulatory element binding)
- SIRT3 (sirtuin 3)
- CD5 (CD5 molecule)
- GC (GC vitamin D binding protein)
- SIRT2 (sirtuin 2)
- SIRT4 (sirtuin 4)
- BCR (BCR activator of RhoGEF and GTPase)
- SIRT6 (sirtuin 6)
- SIRT1 (sirtuin 1)

Set: PMC6354076 F2
Study: PMC6354076
